Disease: bone resorption disease
Species: Xenopus laevis
Database: Alliance of Genome Resources disease annotations
Description: A bone remodeling disease that results in an abnormal decrease of bone density or mass.
Identifier: DOID:0080011
Synonyms: Bone Resorption; Bone Resorptions; Osteoclastic Bone Loss; Osteoclastic Bone Losses
Parent terms: is a bone disease; is a bone remodeling disease
Child terms with annotated genes: cherubism (2); osteoporosis (65); Osteolysis (12)
Evidence codes: IEA electronic annotation

Associated genes (1):
- mmp2.S (matrix metallopeptidase 2 S homeolog): implicated via orthology, IEA based on MMP2 (Hsa)

Further genes annotated to more specific terms (75):
banf1.L, mafb.L, banf1.S, nrip1.L, igf2.S, sh3bp2.S, lmna.S, bmp15.L, lepr.S, copb2.S, sod2.S, igf1r.L, pdlim4.S, sod2.L, cxcr4.L, copb2.L, golm1.L, mmp14.S, calcr.S, mafb.S, lepr.L, esr2.L, slc6a14.L, ciita.S, bmp2.S,
mmp14.L, lrp5.L, gsr.L, fgf23.L, notch2.L, col1a2.L, bglap.S, lmna.L, fgf23.2.S, tnfrsf11a.L, igf1.L, nherf1.S, gc.S, mmp9.S, gstp1.L, cftr.L, col1a1.S, tnfsf11.L, lep.L, lep.S, vdr.L, tnfrsf11a.S, bmp2.L, col1a2.S, slc6a14.2.L,
golm1.S, esr1.L, calcr.L, fgf23.2.L, tnfsf11.S, nherf1.L, ciita.L, pdlim4.L, mmp9.2.S, cftr.S, cxcr4.S, esr1.S, igf2.L, cyp19a1.L, igf1.S, mmp9.2.L, nrip1.S, sh3bp2.L, notch2.S, col1a1.L, ar.L, igf1r.S, cyp17a1.L, vdr.S, fgf23.S
